Organism: Homo sapiens
Source: Enrichr library Rummagene transcription factors
Set type: gene sets mined from supplementary tables of open-access papers
Resource: https://rummagene.com/

Genes (45):
- AKR1B10 (aldo-keto reductase family 1 member B10)
- AKR1B15 (aldo-keto reductase family 1 member B15)
- AKT1 (AKT serine/threonine kinase 1)
- AR (androgen receptor)
- ATP1B3 (ATPase Na+/K+ transporting subunit beta 3)
- BARD1 (BRCA1 associated RING domain 1)
- CACNA1B (calcium voltage-gated channel subunit alpha1 B)
- CAMK2B (calcium/calmodulin dependent protein kinase II beta)
- CD46 (CD46 molecule)
- CFTR (CF transmembrane conductance regulator)
- DCN (decorin)
- DMP1 (dentin matrix acidic phosphoprotein 1)
- DUSP1 (dual specificity phosphatase 1)
- EFNA3 (ephrin A3)
- EPHX1 (epoxide hydrolase 1)
- EREG (epiregulin)
- ETS1 (ETS proto-oncogene 1, transcription factor)
- GPR65 (G protein-coupled receptor 65)
- IL36R (interleukin 36 receptor)
- LANCL1 (LanC like glutathione S-transferase 1)
- MTA1 (metastasis associated 1)
- NOL8 (nucleolar protein 8)
- PDIA6 (protein disulfide isomerase family A member 6)
- PDLIM7 (PDZ and LIM domain 7)
- PECAM1 (platelet and endothelial cell adhesion molecule 1)
- PHLDA2 (pleckstrin homology like domain family A member 2)
- PIN1 (peptidylprolyl cis/trans isomerase, NIMA-interacting 1)
- PINK1 (PTEN induced kinase 1)
- PLAC1 (placenta associated 1)
- PRPF3 (pre-mRNA processing factor 3)
- PTPN6 (protein tyrosine phosphatase non-receptor type 6)
- PTPRO (protein tyrosine phosphatase receptor type O)
- RANBP9 (RAN binding protein 9)
- RAP1GAP (RAP1 GTPase activating protein)
- RORC (RAR related orphan receptor C)
- SLC7A5 (solute carrier family 7 member 5)
- SPAG5 (sperm associated antigen 5)
- SSPN (sarcospan)
- TIMM17A (translocase of inner mitochondrial membrane 17A)
- TLR3 (toll like receptor 3)
- TM7SF2 (transmembrane 7 superfamily member 2)
- TNFRSF11B (TNF receptor superfamily member 11b)
- UPF3B (UPF3B regulator of nonsense mediated mRNA decay)
- VBP1 (VHL binding protein 1)
- YWHAZ (tyrosine 3-monooxygenase/tryptophan 5-monooxygenase activation protein zeta)

Set: PMC6042247-NIHMS966841-supplement-Sup Table 2.xlsx-Gene Sets-AKNA AKNA
Study: PMC6042247
